Factor: TOP1 (DNA topoisomerase I) (part 1 of 4)
Species: Homo sapiens
Database: GTRD 20.06
Method: at least one ChIP-seq meta-cluster of the factor in the promoter, -1000 to +100 bp from the transcription start site

Bound genes (10166):
AAAS, AADAT, AAGAB, AAK1, AAMDC, AANAT, AAR2, AARS1, AARS2, AASDH, AASDHPPT, AATF, ABCA11P, ABCA15P, ABCA17P, ABCA3, ABCA4, ABCB10, ABCB8, ABCB9, ABCC1, ABCC10, ABCC2, ABCC3, ABCC4,
ABCC5, ABCC5-AS1, ABCD3, ABCD4, ABCE1, ABCF1, ABCF2, ABCF3, ABHD10, ABHD12, ABHD13, ABHD14A, ABHD14A-ACY1, ABHD14B, ABHD17B, ABHD18, ABHD2, ABHD3, ABHD5, ABI1, ABL2, ABLIM1, ABLIM3, ABR, ABRACL,
ABRAXAS2, ABT1, ABTB1, ABTB2, ABTB3, AC002310.2, AC002310.4, AC002470.1, AC003043.1, AC003102.1, AC004069.1, AC004522.3, AC004542.1, AC004771.3, AC004825.2, AC004839.2, AC004895.1, AC004908.2, AC005332.4, AC005339.1, AC005342.1, AC005519.1, AC005523.1, AC005523.2, AC005696.2,
AC005779.2, AC005786.2, AC005912.2, AC005920.1, AC005920.3, AC005921.2, AC005972.1, AC005972.3, AC006449.6, AC007029.1, AC007250.1, AC007375.3, AC007405.3, AC007663.3, AC007686.3, AC007881.3, AC007991.3, AC008060.4, AC008115.1, AC008403.3, AC008438.2, AC008443.4, AC008572.1, AC008655.1, AC008667.3,
AC008667.4, AC008738.1, AC008764.6, AC008878.4, AC008897.2, AC008914.1, AC009061.1, AC009093.2, AC009097.4, AC009126.1, AC009127.1, AC009309.1, AC009509.2, AC009812.1, AC009831.1, AC009961.1, AC010198.1, AC010223.1, AC010271.2, AC010319.3, AC010325.2, AC010327.5, AC010336.1, AC010504.1, AC010531.7,
AC010547.2, AC010654.1, AC010761.2, AC010761.5, AC011005.4, AC011374.1, AC011445.2, AC011466.1, AC011601.1, AC011773.1, AC012150.1, AC012313.9, AC012358.3, AC012366.1, AC012676.3, AC013403.2, AC013565.3, AC015712.1, AC015795.1, AC015802.4, AC015813.1, AC015849.2, AC015871.4, AC015878.2, AC015912.3,
AC015967.1, AC016027.1, AC016257.1, AC016405.2, AC016526.4, AC016722.1, AC016738.1, AC017104.3, AC018695.4, AC019349.1, AC020659.2, AC020765.2, AC020910.5, AC021188.1, AC021739.2, AC022098.2, AC022113.1, AC022201.2, AC022509.3, AC022613.2, AC022706.1, AC022784.3, AC022929.2, AC023300.1, AC025165.5,
AC025262.1, AC025287.2, AC025437.4, AC025442.1, AC025766.1, AC026191.1, AC026471.1, AC026583.1, AC026770.1, AC026780.2, AC027031.2, AC027277.2, AC027307.1, AC027307.3, AC027575.2, AC027796.1, AC037459.3, AC048341.2, AC051619.7, AC051619.8, AC051649.1, AC053503.5, AC062015.1, AC064807.3, AC064836.3,
AC067930.1, AC068205.2, AC068389.2, AC068724.1, AC068831.6, AC069148.1, AC069213.1, AC073263.2, AC073314.1, AC073896.4, AC073957.1, AC074044.1, AC074286.1, AC078828.1, AC078846.1, AC079305.1, AC079305.3, AC079447.1, AC079949.1, AC079949.2, AC080013.5, AC083801.2, AC083843.2, AC083880.1, AC084211.1,
AC084346.1, AC087239.1, AC087280.2, AC087289.2, AC087289.5, AC087392.5, AC087623.2, AC087752.3, AC090115.1, AC090206.1, AC090409.1, AC090527.3, AC090826.2, AC090844.2, AC090912.1, AC091045.1, AC091062.1, AC091133.1, AC091271.1, AC092120.1, AC092142.2, AC092431.1, AC092590.1, AC092849.2, AC092944.1,
AC093152.1, AC093424.1, AC093503.2, AC093512.1, AC093732.1, AC093904.1, AC096536.2, AC096649.1, AC096920.1, AC097358.2, AC097372.1, AC098850.2, AC098934.4, AC099524.1, AC100778.3, AC100786.2, AC100791.1, AC103724.3, AC103925.1, AC103952.1, AC104187.1, AC104472.1, AC104506.1, AC104640.1, AC104662.2,
AC104964.2, AC105020.6, AC105275.2, AC105935.1, AC106028.2, AC106037.3, AC106739.1, AC106820.4, AC106874.1, AC108002.1, AC108134.2, AC108134.3, AC108488.1, AC108868.2, AC110285.4, AC110769.2, AC112220.2, AC112503.1, AC112907.1, AC114730.1, AC114803.1, AC114956.1, AC114956.3, AC116036.2, AC116312.1,
AC117383.1, AC118344.1, AC118553.1, AC118755.2, AC119427.1, AC121757.1, AC121761.2, AC122710.2, AC123595.2, AC125603.1, AC125613.1, AC126696.1, AC126773.6, AC127002.2, AC127537.1, AC128709.1, AC129492.2, AC131212.1, AC131235.3, AC132872.2, AC133550.3, AC134312.6, AC134682.1, AC134772.1, AC135050.5,
AC135178.4, AC137590.2, AC137630.3, AC138207.4, AC138466.1, AC139100.2, AC139149.1, AC142472.1, AC144450.1, AC144836.1, AC145207.2, AC145285.6, AC211433.2, AC233992.3, AC242426.2, AC242426.3, AC243571.2, AC243585.2, AC243829.1, AC243965.2, AC243967.3, AC245014.3, AC245052.1, AC245884.8, AC254629.1,
AC254633.1, ACAA1, ACAA2, ACACA, ACAD10, ACAD11, ACAD8, ACADM, ACADS, ACADSB, ACAP2, ACAP3, ACAT1, ACBD3, ACBD5, ACBD7, ACCS, ACE, ACKR2, ACMSD, ACO1, ACOT11, ACOT13, ACOT7, ACOT8,
ACOX1, ACOX2, ACOX3, ACP1, ACP2, ACP3, ACSF3, ACSL3, ACSL5, ACSL6, ACSS2, ACSS3, ACTA2-AS1, ACTB, ACTG1, ACTG1P25, ACTN1, ACTR10, ACTR1B, ACTR2, ACTR3, ACTR3B, ACTR6, ACTR8, ACVR1,
ACVR1B, ACVR2A, ACVR2B-AS1, ACVRL1, ACY1, ACY3, ACYP2, ADA, ADAM10, ADAM11, ADAM15, ADAM22, ADAM9, ADAMTS15, ADAMTS6, ADAMTS7P4, ADAMTSL4, ADAMTSL5, ADAP1, ADAP2, ADARB1, ADAT2, ADCK1, ADCK2, ADCK5,
ADCY6-DT, ADCY7, ADD3, ADGRA2, ADGRA3, ADGRA3P1, ADGRE5, ADGRF1, ADGRF3, ADGRG6, ADGRL1-AS1, ADGRV1, ADHFE1, ADIPOR2, ADISSP, ADK, ADNP, ADPGK, ADPGK-AS1, ADPRH, ADPRM, ADPRS, ADRA2A, ADRA2B, ADRB1,
ADRM1, ADSL, AEBP2, AF111167.1, AF129075.2, AF129408.1, AF213884.3, AF233439.2, AFAP1, AFDN, AFF1, AFF4, AFF4-DT, AFG2A, AFG2B, AFG3L2, AGA, AGAP1, AGAP2, AGAP3, AGBL5, AGBL5-AS1, AGFG1, AGFG2, AGGF1,
AGK, AGK-DT, AGL, AGO1, AGO2, AGO3, AGPAT3, AGPAT4, AGPS, AGPS-DT, AGR2, AGTPBP1, AGTRAP, AHCTF1, AHCY, AHCYL1, AHCYL2, AHI1, AHI1-DT, AHNAK2, AHR, AHSA1, AIDA, AIF1L, AIFM1,
AIG1, AIMP1, AIMP2, AIPL1, AIRIM, AJ003147.2, AJUBA, AK2, AK4, AK5, AK6, AK7, AK9, AKAP1, AKAP10, AKAP19, AKAP3, AKAP7, AKAP8L, AKAP9, AKIP1, AKIRIN1, AKNAD1, AKT1, AKTIP,
AL008718.2, AL009181.1, AL020996.1, AL020997.2, AL021878.2, AL022313.2, AL023806.1, AL031432.3, AL031665.2, AL031848.2, AL033528.2, AL034428.1, AL034548.1, AL035420.3, AL049536.1, AL049780.2, AL049796.1, AL080276.2, AL109811.4, AL117335.1, AL118558.3, AL121612.1, AL121761.1, AL121890.5, AL121985.1,
AL133346.1, AL133396.2, AL133467.2, AL135905.1, AL136115.1, AL136115.2, AL136172.1, AL136526.1, AL137060.3, AL137798.1, AL137802.2, AL137856.1, AL138760.1, AL138831.2, AL138966.2, AL138995.1, AL139035.1, AL139099.4, AL139286.2, AL139288.1, AL139384.2, AL139412.1, AL139420.2, AL139807.1, AL157400.5,
AL157813.1, AL158152.2, AL158211.3, AL158835.2, AL160291.1, AL161640.1, AL161756.1, AL161937.1, AL162171.1, AL162311.3, AL162497.1, AL162591.2, AL162595.2, AL162713.1, AL353708.1, AL353708.3, AL353732.1, AL353771.1, AL353801.3, AL354707.1, AL354824.1, AL355490.2, AL355870.1, AL356488.2, AL356859.1,
AL357078.1, AL357127.1, AL357314.1, AL358790.1, AL358933.1, AL359182.1, AL359397.1, AL360012.1, AL360182.2, AL365295.1, AL365436.2, AL390066.1, AL390195.1, AL391834.1, AL391834.2, AL392046.1, AL392172.1, AL445490.1, AL449266.1, AL450267.1, AL450344.3, AL451069.2, AL451085.1, AL512288.1, AL512604.3,
AL513314.1, AL590705.1, AL590714.1, AL590787.1, AL590867.1, AL591222.1, AL592146.1, AL592166.1, AL592295.4, AL627171.1, AL645608.1, AL645608.8, AL645924.1, AL645939.4, AL691403.2, AL691482.3, AL731577.2, AL807740.1, ALAD, ALAS1, ALCAM, ALDH18A1, ALDH1A2, ALDH1L1, ALDH2,
ALDH3A1, ALDH3A2, ALDH3B1, ALDH4A1, ALDH5A1, ALDH6A1, ALDH7A1, ALDH9A1, ALDOA, ALDOC, ALG1, ALG10, ALG10B, ALG11, ALG13, ALG14, ALG2, ALG3, ALG5, ALG8, ALG9, ALKBH2, ALKBH3, ALKBH4, ALKBH5,
ALKBH8, ALMS1, ALOX12B, ALOX12P2, ALOX5, ALPK2, ALPL, ALYREF, AMACR, AMBRA1, AMD1, AMDHD1, AMIGO2, AMIGO3, AMN1, AMN1-AS1, AMOTL1, AMOTL2, AMPD3, AMZ2P1, ANAPC1, ANAPC10, ANAPC11, ANAPC13, ANAPC15,
ANAPC16, ANAPC2, ANAPC5, ANG, ANGEL1, ANGEL2, ANGPTL4, ANGPTL6, ANK2, ANK3, ANKDD1A, ANKEF1, ANKH, ANKIB1, ANKLE2, ANKMY1, ANKMY2, ANKRA2, ANKRD11, ANKRD11-AS2, ANKRD12, ANKRD13B, ANKRD13C, ANKRD13C-DT, ANKRD13D,
ANKRD17, ANKRD17-DT, ANKRD19P, ANKRD2, ANKRD22, ANKRD23, ANKRD24, ANKRD26, ANKRD27, ANKRD28, ANKRD29, ANKRD36B, ANKRD37, ANKRD39, ANKRD40, ANKRD42, ANKRD42-DT, ANKRD44, ANKRD46, ANKRD49, ANKRD50, ANKRD52, ANKRD53, ANKRD54, ANKRD55-AS1,
ANKRD6, ANKS3, ANKS6, ANKUB1, ANKZF1, ANLN, ANO10, ANO6, ANO8, ANP32B, ANP32E, ANTXR2, ANXA11, ANXA2, ANXA2R, ANXA3, ANXA4, ANXA5, ANXA6, ANXA9, AOPEP, AP000347.2, AP000350.5, AP000757.2, AP000769.2,
AP000842.1, AP000864.1, AP000892.1, AP001062.2, AP001107.3, AP001107.5, AP001160.3, AP001178.1, AP001266.1, AP001267.1, AP001267.4, AP001269.4, AP001412.1, AP001453.1, AP001922.6, AP001972.4, AP002433.1, AP002478.2, AP003031.1, AP003064.2, AP003068.1, AP003119.3, AP003392.4, AP003419.2, AP003419.3,
AP003555.1, AP005264.1, AP006287.2, AP1B1, AP1G2, AP1M1, AP1S2, AP1S3, AP2A1, AP2B1, AP2S1, AP3B1, AP3D1, AP3M1, AP3M2, AP3S2, AP4B1, AP4M1, AP5M1, AP5S1, APAF1, APBA1, APBB1, APBB2, APBB3,
APC, APEH, APH1A, API5, APLN, APLP1, APLP2, APMAP, APOBEC3C, APOBEC3D, APOBEC3H, APOL2, APOLTP, APOM, APOO, APP, APPBP2, APPL1, APPL2, APRT, APTX, AQP4, AQP5, AQP5-AS1, AQP6,
AQR, ARAF, ARAP1, ARAP2, ARB2A, ARC, AREG, ARF1, ARF3, ARF5, ARF6, ARFGAP2, ARFGAP3, ARFGEF1, ARFGEF1-DT, ARFRP1, ARG2, ARGLU1, ARHGAP12, ARHGAP17, ARHGAP18, ARHGAP19, ARHGAP19-SLIT1, ARHGAP22, ARHGAP24,
ARHGAP26, ARHGAP27, ARHGAP29, ARHGAP31-AS1, ARHGAP40, ARHGAP42, ARHGAP42-AS1, ARHGAP44, ARHGAP45, ARHGAP5, ARHGDIA, ARHGEF1, ARHGEF11, ARHGEF12, ARHGEF17, ARHGEF19, ARHGEF2, ARHGEF25, ARHGEF26, ARHGEF26-AS1, ARHGEF28, ARHGEF3, ARHGEF37, ARHGEF39, ARHGEF4,
ARID1A, ARID1B, ARID2, ARID3B, ARID3C, ARID4B, ARID5A, ARID5B, ARIH1, ARIH2, ARK2C, ARK2N, ARL1, ARL10, ARL13B, ARL14, ARL14EP, ARL14EPL, ARL15, ARL2BP, ARL4A, ARL4C, ARL5A, ARL5AP3, ARL6IP1,
ARL6IP5, ARL6IP6, ARMC1, ARMC10, ARMC5, ARMC7, ARMC8, ARMC9, ARMCX5, ARMCX5-GPRASP2, ARMH1, ARMH3, ARMH4, ARPC1A, ARPC2, ARPC3, ARPC4-TTLL3, ARPC5, ARPC5L, ARPIN, ARPIN-AP3S2, ARPP19, ARRB2, ARRDC1, ARRDC1-AS1,
ARRDC2, ARRDC3, ARSA, ARSG, ARSJ, ARSK, ARTN, ARV1, ASAH2B, ASB13, ASB15-AS1, ASB16, ASB16-AS1, ASB5, ASB6, ASB7, ASB8, ASCC1, ASCC2, ASCC3, ASF1A, ASF1B, ASH1L, ASH2L, ASIC1,
ASL, ASNS, ASNSD1, ASPH, ASPHD1, ASPHD2, ASPRV1, ASPSCR1, ASRGL1, ASTE1, ASTL, ASTN2, ASXL1, ATAD1, ATAD2, ATAD2B, ATAD3A, ATAD3B, ATAT1, ATE1, ATF5, ATF6, ATF6-DT, ATF7, ATF7-NPFF,
ATF7IP, ATF7IP2, ATG13, ATG16L1, ATG16L2, ATG3, ATG4B, ATG4C, ATG5, ATG9A, ATG9B, ATIC, ATL1, ATL2, ATL3, ATM, ATMIN, ATN1, ATOH8, ATOSA, ATOSB, ATOX1, ATP10D, ATP11A, ATP11B,
ATP13A1, ATP13A2, ATP13A4, ATP1B1, ATP1B3, ATP23, ATP2A2, ATP2B4, ATP2C1, ATP5F1A, ATP5F1B, ATP5F1D, ATP5F1E, ATP5IF1, ATP5MC1, ATP5MC2, ATP5MC3, ATP5MF, ATP5MF-PTCD1, ATP5MJ, ATP5MK, ATP5PF, ATP5PO, ATP6V0A2, ATP6V0B,
ATP6V0CP3, ATP6V0D1, ATP6V0D1-DT, ATP6V0D2, ATP6V0E1, ATP6V0E2, ATP6V0E2-AS1, ATP6V1A, ATP6V1B1-AS1, ATP6V1B2, ATP6V1C1, ATP6V1C2, ATP6V1G1, ATP6V1G1P2, ATP6V1G1P5, ATP6V1G2, ATP6V1G2-DDX39B, ATP6V1H, ATP7B, ATP8B1-AS1, ATP8B4, ATP9B, ATR, ATRAID, ATRN,
ATXN1, ATXN2L, ATXN7, ATXN7L1, ATXN7L3B, AUNIP, AURKA, AURKAIP1, AURKB, AVL9, AZI2, AZIN1, AZIN2, B2M, B3GALNT2, B3GALT5, B3GALT5-AS1, B3GALT9, B3GLCT, B3GNT5, B4GALNT1, B4GALT4, B4GALT5, B4GALT7, B4GAT1,
B4GAT1-DT, B9D1, B9D2, BAALC, BABAM2, BACE1, BACH2, BAG2, BAG3, BAG4, BAG5, BAG6, BAHCC1, BAIAP2, BAIAP2-DT, BAIAP3, BANF1, BANK1, BANP, BAP1, BARHL1, BATF2, BAX, BAZ1A, BAZ1A-AS1,
BAZ2A, BAZ2B, BBIP1, BBOF1, BBS1, BBS10, BBS2, BBS4, BBS7, BBS7-DT, BBX, BCAP29, BCAR1, BCAR3, BCAS2, BCAS3, BCAS4, BCCIP, BCKDHB, BCKDK, BCL11B, BCL2, BCL2L12, BCL2L13, BCL3,
BCL6B, BCL7A, BCL7B, BCLAF1, BCRP2, BDKRB2, BDNF-AS, BEAN1-AS1, BECN1, BEGAIN, BEND3, BEND6, BEST1, BEST3, BET1, BFAR, BFSP1, BGLAP, BHLHE40-AS1, BHLHE41, BICD2, BICDL1, BIN1, BIN3, BIRC2,
BIRC3, BIRC5, BIRC6, BIRC7, BIVM, BKGD, BLOC1S2, BLOC1S3, BLOC1S4, BLOC1S5, BLOC1S5-TXNDC5, BLOC1S6, BLTP1, BLTP2, BLTP3A, BLTP3B, BLTP3B-DT, BLZF1, BMF, BMI1, BMP1, BMP8B, BMPER, BMPR1A, BMPR2,
BMS1, BMS1P4, BMS1P4-AGAP5, BNIP1, BNIP2, BNIP3L, BNIPL, BOC, BOD1L1, BOLA1, BOLA2P3, BOLA3, BOLA3-DT, BORCS5, BORCS7, BPGM, BPHL, BPNT1, BPNT2, BPTF, BRAP, BRAT1, BRCC3, BRD1, BRD10,
BRD2, BRD3, BRD9P1, BRF1, BRF2, BRICD5, BRINP3, BRINP3-DT, BRIP1, BRIX1, BRME1, BRMS1, BRMS1L, BROX, BRPF1, BRPF3, BRWD1, BSCL2, BSDC1, BSG, BTAF1, BTBD1, BTBD10, BTBD19, BTD,
BTF3, BTF3L4, BTG1, BTG2, BTG2-DT, BTK, BTN2A3P, BTN3A2, BTNL12P, BUB1B, BUB3, BUD13, BUD13-DT, BUD31, BX284668.6, BYSL, BZW1, BZW1-AS1, BZW2, C10orf88, C10orf88B, C10orf90, C10orf95-AS1, C11orf24, C11orf52,
C11orf58, C11orf65, C11orf71, C12orf42, C12orf57, C12orf60, C12orf76, C14orf132, C14orf93, C15orf40, C16orf46, C16orf95, C16orf95-DT, C17orf75, C18orf32, C19orf12, C19orf25, C19orf47, C19orf73, C1D, C1GALT1, C1orf105, C1orf122, C1orf159, C1orf210,
C1orf220, C1orf50, C1orf52, C1orf53, C1orf74, C1QBP, C1QTNF1, C1QTNF6, C1R, C1RL, C1RL-AS1, C22orf23, C22orf39, C22orf46P, C2CD2L, C2CD3, C2CD4A, C2CD5, C2orf15, C2orf42, C2orf68, C2orf76, C2orf78, C2orf92, C3orf18,
C3orf38, C3orf49, C3orf52, C3orf80, C4orf33, C4orf36, C4orf46, C5AR1, C5orf22, C5orf24, C5orf34, C5orf47, C6orf132, C6orf141, C6orf52, C6orf89, C7orf25, C8orf44, C8orf76, C8orf82, C9orf43, C9orf72, C9orf78, C9orf85, CA13,
CA2, CA5BP1, CAAP1, CAB39, CAB39L, CABCOCO1, CABIN1, CABP1, CACFD1, CACHD1, CACNA1G, CACNA2D4, CACNB3, CACTIN, CACYBP, CAGE1, CALB2, CALCA, CALCOCO2, CALCRL, CALD1, CALHM5, CALM1, CALM2, CAMK1,
CAMK2D, CAMK4, CAMKK1, CAMLG, CAMSAP2, CAMTA2, CANX, CAPG, CAPN15, CAPN2, CAPN3, CAPN7, CAPNS1, CAPRIN1, CAPRIN2, CAPS2, CAPZA1, CAPZA2, CAPZB, CARD10, CARD19, CARD8, CARD8-AS1, CARF, CARMIL1,
CARNMT1, CARS1, CARS2, CASC2, CASC3, CASKIN2, CASP6, CASP7, CASP8, CASP8AP2, CASP9, CASTOR1, CASTOR3P, CASZ1, CAT, CATIP-AS1, CATSPERD, CATSPERG, CATSPERQ, CAV1, CAV2, CAV2-DT, CAVIN3, CBFB, CBL,
CBLL1, CBLL1-AS1, CBLN3, CBR3-AS1, CBR4, CBX2, CBX3, CBX4, CBX5, CBX6, CBX7, CBY1, CC2D1A, CC2D2A, CC2D2B, CCAR1, CCAR2, CCBE1, CCDC102B, CCDC106, CCDC107, CCDC110, CCDC12, CCDC124, CCDC125,
CCDC134, CCDC137, CCDC138, CCDC14, CCDC142, CCDC149, CCDC15, CCDC150, CCDC157, CCDC159, CCDC171, CCDC174, CCDC175, CCDC177, CCDC18, CCDC184, CCDC186, CCDC194, CCDC196, CCDC25, CCDC32, CCDC34, CCDC38, CCDC43, CCDC47,
CCDC51, CCDC57, CCDC59, CCDC6, CCDC61, CCDC63, CCDC66, CCDC68, CCDC69, CCDC7, CCDC77, CCDC82, CCDC83, CCDC85A, CCDC85C, CCDC86P2, CCDC88A, CCDC88B, CCDC88C, CCDC90B, CCDC92B, CCDC93, CCDC97, CCDC9B, CCHCR1,
CCN2, CCN3, CCN5, CCN6, CCNA2, CCNB2, CCNC, CCND1, CCND3, CCNDBP1, CCNE1, CCNE2, CCNG1, CCNH, CCNI, CCNJL, CCNK, CCNO, CCNO-DT, CCNP, CCNT1, CCNT2, CCNY, CCP110, CCPG1,
CCR1, CCR10, CCR7, CCSAP, CCSER1, CCSER2, CCT3, CCT4, CCT5, CCT6A, CCT6B, CCT6P1, CCT8, CCZ1P1, CD101-AS1, CD109, CD163L1, CD164, CD22, CD27, CD274, CD276, CD2AP, CD300LG, CD320,
CD44, CD44-DT, CD46, CD47, CD55, CD68, CD80, CD83, CD83P1, CD8A, CD99, CDA, CDADC1, CDAN1, CDC14A, CDC14B, CDC20B, CDC25C, CDC26, CDC27, CDC37, CDC37L1, CDC37L1-DT, CDC42, CDC42BPA,
CDC42EP1, CDC42EP3, CDC42EP4, CDC42SE1, CDC42SE2, CDC50A, CDC5L, CDC6, CDC7, CDC73, CDCA5, CDCA7, CDCA7L, CDCA8, CDCP1, CDCP2, CDH1, CDH13-AS2, CDH22, CDH23, CDH24, CDH3, CDHR3, CDIN1, CDK1,
CDK10, CDK11A, CDK11B, CDK12, CDK13, CDK14, CDK17, CDK18, CDK19, CDK2, CDK20, CDK3, CDK4, CDK5, CDK5RAP1, CDK5RAP2, CDK5RAP3, CDKAL1, CDKL1, CDKL2, CDKL3, CDKL4, CDKL5, CDKN1A, CDKN1C,
CDKN2AIP, CDKN2B, CDKN2C, CDKN2D, CDNF, CDON, CDPF1, CDR2, CDS1, CDS2, CEACAM1, CEBPA-DT, CEBPG, CEBPZOS, CELF1, CELSR2, CELSR3, CEMIP, CEMIP2, CEMP1, CENATAC, CENPA, CENPBD1P, CENPC, CENPF,
CENPH, CENPK, CENPL, CENPM, CENPO, CENPP, CENPQ, CENPS, CENPS-CORT, CENPT, CENPV, CENPW, CENPX, CEP104, CEP112, CEP120, CEP126, CEP135, CEP164, CEP170, CEP19, CEP192, CEP20, CEP250, CEP290,
CEP295, CEP350, CEP43, CEP44, CEP55, CEP63, CEP68, CEP70, CEP76, CEP78, CEP83, CEP85, CEP95, CEP97, CEPT1, CERCAM, CERS2, CERS5, CERS6, CERT1, CES3, CETN3, CETN3-AS1, CFAP20, CFAP206,
CFAP20DC, CFAP20DC-AS1, CFAP210, CFAP276, CFAP298, CFAP298-TCP10L, CFAP299, CFAP36, CFAP410, CFAP418, CFAP418-AS1, CFAP43, CFAP52, CFAP54, CFAP57, CFAP58, CFAP58-DT, CFAP61, CFAP68, CFAP69, CFAP73, CFAP74, CFAP96, CFAP97, CFDP1,
CFL1, CFL1P1, CFLAR, CFLAR-AS1, CGB7, CGGBP1, CGN, CGRRF1, CHAC1, CHAC2, CHAF1A, CHAF1B, CHAMP1, CHCHD1, CHCHD10, CHCHD2, CHCHD3, CHCHD4, CHCHD5, CHCHD6, CHCT1, CHD1, CHD1L, CHD2, CHD3,
CHD7, CHD8, CHD9, CHD9NB, CHEK1, CHERP, CHIC2, CHID1, CHILL1, CHIT1, CHKA, CHKB, CHKB-CPT1B, CHKB-DT, CHLSN, CHML, CHMP1A, CHMP1B, CHMP2A, CHMP2B, CHMP4A, CHMP4C, CHMP6, CHMP7, CHN1,
CHORDC1, CHP1, CHPF, CHRAC1, CHRNA7, CHRNE, CHROMR, CHST11, CHST14, CHST15, CHSY3, CHTF18, CHTF8, CHTOP, CHUK, CHURC1, CHURC1-FNTB, CIAO2A, CIB4, CIBAR1, CIBAR1-DT, CIDECP1, CILK1, CIMIP2B, CIMIP5,
CIMIP6, CIP2A, CIPC, CIR1P2, CIRSR, CISD2, CISTR, CIT, CITED2, CITED4, CIZ1, CKAP2, CKAP2-DT, CKAP2L, CKAP4, CKAP5, CKLF, CKLF-CMTM1, CKMT2-AS1, CKS1B, CKS2, CLASP1, CLASP2, CLASRP, CLBA1,
CLCC1, CLCF1, CLCN3, CLCN5, CLDN1, CLDN12, CLDN14-AS1, CLDN16, CLDN23, CLDN4, CLDN7, CLDND2, CLEC4OP, CLGN, CLHC1, CLIC1, CLIC3, CLIC4, CLINT1, CLIP1, CLIP2, CLK1, CLK2, CLK3, CLK4,
CLMP, CLN3, CLN5, CLN8, CLNS1A, CLOCK, CLP1, CLPB, CLPP, CLPTM1L, CLSPN, CLSTN1, CLTA, CLTB, CLTC, CLU, CLUL1, CMAS, CMBL, CMC1, CMIP, CMPK2, CMTM3, CMTM4, CMTM6,
CMTM8, CMTR2, CNBD2, CNDP2, CNEP1R1, CNGA1, CNGA4, CNGB1, CNIH1, CNKSR3, CNN2, CNNM2, CNNM4, CNOT1, CNOT10, CNOT2, CNOT3, CNOT4, CNOT6L, CNOT7, CNOT8, CNOT9, CNP, CNPPD1, CNPY1,
CNPY2, CNST, CNTD1, CNTLN, CNTN1, CNTNAP2, CNTRL, COA1, COA3, COA4, COA6, COA6-AS1, COA8, COASY, COBLL1, COCH, COG1, COG2, COG3, COG4, COG5, COG6, COIL, COL13A1, COL1A1,
COL27A1, COL6A4P1, COL9A2, COLGALT1, COMMD1, COMMD10, COMMD2, COMMD3, COMMD3-BMI1, COMMD6, COMMD7, COMMD8, COMMD9, COMT, COMTD1, COP1, COPB1, COPB2, COPB2-DT, COPG2, COPS2, COPS3, COPS4, COPS5, COPS6,
COPS7A, COPS7B, COPS9, COPZ1, COQ10A, COQ10B, COQ2, COQ3, COQ4, COQ5, COQ6, COQ7, COQ7-DT, COQ8A, COQ8B, CORO1C, CORO2A, CORO2B, CORO6, CORO7, COX10, COX10-DT, COX11, COX15, COX16,
COX18, COX19, COX20, COX4I1, COX5A, COX6A1, COX6C, COX6CP7, COX7A2, COX7A2L, COX7C, COX8A, COXFA4, COXFA4L3, CPA4, CPAMD8, CPAP, CPB2-AS1, CPD, CPE, CPEB4, CPED1, CPLANE1, CPLANE2, CPLX2,
CPNE3, CPNE7, CPNE8, CPOX, CPQ, CPSF1, CPSF6, CPSF7, CPT2, CPTP, CPVL, CR2, CRACD, CRADD, CRAMP1, CRAT, CRBN, CRCP, CREB1, CREB3L1, CREB3L2, CREB3L4, CREB5, CREBL2, CREBZF,
CREG2, CRELD1, CRELD2, CREM, CRHR1, CRIPT, CRISPLD2, CRK, CRKL, CRLF1, CRLF3, CRLS1, CRNKL1, CROCCP2, CROCCP3, CRPPA-AS1, CRTAP, CRY2, CRYBG1, CRYBG2, CRYGC, CRYGS, CRYL1, CRYM, CRYZ,
CRYZL1, CS, CSAD, CSDE1, CSE1L, CSE1L-DT, CSGALNACT2, CSGALNACT2-DT, CSH2, CSHL1, CSK, CSMD1, CSNK1A1, CSNK1D, CSNK1E, CSNK1G1, CSNK1G2, CSNK1G3, CSNK2A1, CSNK2A2, CSNK2B, CSPG4, CSPP1, CSRNP2, CSRP1,
CSRP1-AS1, CSRP2, CST3, CST6, CST9, CSTF1, CSTF2T, CSTPP1, CT62, CT70, CT75, CTBP1-AS, CTBP2, CTBS, CTCF, CTDNEP1, CTDSP2, CTDSPL, CTDSPL2, CTH, CTHRC1, CTNNA1, CTNNAL1, CTNNB1, CTNNBIP1,
CTNNBL1, CTPS2, CTRL, CTSA, CTSB, CTSH, CTSL, CTSV, CTTN, CTTNBP2, CTTNBP2NL, CTU2, CUEDC1, CUEDC2, CUL2, CUL3, CUL4A, CUL5, CUL7, CUL9, CUTA, CUTC, CWC15, CWC25, CWF19L1,
CXCL12, CXCL2, CXorf38, CXorf66, CYB561A3, CYB561D1, CYB561D2, CYB5B, CYB5D2, CYB5R4, CYB5R5, CYBA, CYBC1, CYBRD1, CYC1, CYCS, CYFIP1, CYLD, CYLD-AS1, CYP1A1, CYP1B1, CYP1B1-AS1, CYP20A1, CYP26B1, CYP27B1,
CYP2R1, CYP2S1, CYP2U1, CYP39A1, CYP4F12, CYP4F3, CYP51A1, CYP51A1-AS1, CYREN, CYSTM1, CYTH1, CYTH2, CZIB, CZIB-DT, D2HGDH, DAAM1, DAB1, DAB2IP, DACT1, DAD1, DAG1, DAGLB, DALRD3, DANCR, DAND5,
DAP3, DAPK2, DAPK3, DARS1, DARS1-AS1, DAZAP1, DAZAP2, DBF4, DBI, DBNDD1, DBNL, DBR1, DBT, DCAF1, DCAF10, DCAF11, DCAF12, DCAF13, DCAF16, DCAF17, DCAF6, DCAF7, DCAF8, DCAKD, DCBLD2,
DCDC1, DCLK2, DCLRE1B, DCP1A, DCP1B, DCPH1, DCPS, DCTN1, DCTN4, DCTN5, DCUN1D3, DCUN1D4, DCUN1D5, DCXR, DCXR-DT, DDAH1, DDB1, DDB2, DDHD2, DDI2, DDIAS, DDIT3, DDIT4, DDIT4-AS1, DDIT4L-AS1,
DDN, DDN-AS1, DDR1, DDX1, DDX10, DDX11, DDX11-AS1, DDX18, DDX19A, DDX19A-DT, DDX19B, DDX21, DDX23, DDX25, DDX31, DDX39A, DDX41, DDX42, DDX46, DDX5, DDX50, DDX52, DDX55, DDX56, DDX59,
DDX60, DDX60L, DECR1, DEDD, DEF6, DEF8, DEFB135, DEGS1, DELE1, DENND10, DENND1B, DENND1C, DENND2B, DENND2C, DENND2D, DENND3, DENND4A, DENND4B, DENND5B, DENND5B-AS1, DENND6A, DENND6A-DT, DENR, DEPDC1, DEPDC1B,
DEPDC7, DEPP1, DERA, DERL1, DERL2, DET1, DFFA, DFFB, DGAT1, DGAT2, DGAT2-DT, DGCR6L, DGCR8, DGKA, DGKE, DGKG, DGKH, DGKZ, DGLUCY, DGUOK, DHCR24, DHDDS, DHDH, DHFR, DHFR2,
DHODH, DHPS, DHRS1, DHRS12, DHRS13, DHRS4-AS1, DHRS7, DHRS7B, DHRS9, DHTKD1, DHX16, DHX30, DHX33, DHX37, DHX38, DHX40, DHX57, DHX8, DHX9, DIABLO, DIAPH1, DIAPH1-AS1, DIAPH3, DIDO1, DIP2A,
DIP2B, DIP2C, DIPK2A, DIRC3, DIS3, DIS3L, DIS3L-AS1, DIS3L2, DISC1, DISP3, DIXDC1, DKK1, DLAT, DLD, DLG2, DLG5, DLGAP4, DLGAP5, DLL1, DLL4, DLST, DLX1, DLX2, DLX2-DT, DLX4,
DMAC2, DMAC2L, DMAP1, DMC1, DMGDH, DMKN, DMPK, DMTF1, DMTN, DMWD, DMXL1, DNA2, DNAAF1, DNAAF10, DNAAF11, DNAAF19, DNAAF4, DNAAF4-CCPG1, DNAH12, DNAH14, DNAH17, DNAH2, DNAH6, DNAH7, DNAI1,
DNAI3, DNAI4, DNAJA1, DNAJA2, DNAJA2-DT, DNAJA3, DNAJA4-DT, DNAJB1, DNAJB11, DNAJB13, DNAJB14, DNAJB4, DNAJB9, DNAJC1, DNAJC10, DNAJC11, DNAJC13, DNAJC14, DNAJC16, DNAJC17, DNAJC18, DNAJC19, DNAJC2, DNAJC24, DNAJC25,
DNAJC25-GNG10, DNAJC27, DNAJC27-AS1, DNAJC28, DNAJC4, DNAJC5, DNAJC9, DNAJC9-AS1, DNAL1, DNAL4, DNASE1, DNASE2, DNER, DNM1, DNM1L, DNM2, DNM3, DNMBP, DNMT1, DNMT3A, DNPEP, DNPEP-AS1, DNPH1, DNTTIP1, DNTTIP2,
DOC2A, DOC2B, DOCK5, DOCK6, DOCK7, DOCK7-DT, DOHH, DOK1, DOLK, DONSON, DOP1A, DOP1B, DPAGT1, DPF2, DPF3, DPH5, DPH5-DT, DPH6-DT, DPH7, DPM2, DPP8, DPP9, DPY19L1, DPY19L2P3, DPY19L3,
DPY19L3-DT, DPY19L4, DPY30, DPYD, DPYSL2, DPYSL3, DR1, DRAM1, DRAM2, DRC10, DRC12, DRC3, DRC9, DRD1, DRD3, DRG1, DRG2, DROSHA, DSC2, DSCAML1, DSCC1, DSE, DSN1, DSP, DSP-AS1,
DST, DSTN, DSTYK, DTD1, DTL, DTWD1, DTWD2, DTX3L, DTX4, DUBR, DUS1L, DUS3L, DUS4L, DUSP1, DUSP11, DUSP12, DUSP13B, DUSP14, DUSP16, DUSP18, DUSP19, DUSP23, DUSP3, DUSP4, DUSP5,
DUSP6, DUSP7, DUT, DXO, DYM, DYNC1H1, DYNC1I2, DYNC1LI1, DYNC1LI2, DYNC1LI2-DT, DYNC2I2, DYNC2LI1, DYNLL1, DYNLL2, DYNLL2-DT, DYNLRB1, DYNLT2, DYNLT2B, DYNLT3, DYRK2, DYRK3, DYRK3-AS1, DYRK4, DZANK1, DZIP1L,
DZIP3, E2F3, E2F4, E2F6, E2F7, E4F1, EAF1, EAF2, EAPP, EARS2, EBAG9, EBF2, EBI3, EBLN3P, EBNA1BP2, EBPL, ECD, ECE1, ECE2, ECH1, ECHDC1, ECHDC2, ECHDC3, ECI1, ECPAS,
ECSIT, EDAR, EDC4, EDEM2, EDEM3, EDF1, EDN1, EDRF1, EDRF1-DT, EEA1, EED, EEF1A1, EEF1A1P23, EEF1A2, EEF1AKMT1, EEF1D, EEF2, EEF2K, EEIG1, EEIG2, EEPD1, EFCAB10, EFCAB11, EFCAB14, EFCAB6,
EFCAB7, EFHB, EFHC1, EFHD1, EFL1, EFNA1, EFR3A, EFTUD2, EGLN2, EGLN3, EHBP1, EHBP1L1, EHD1, EHD2, EHD4, EHF, EHHADH, EHMT1, EI24, EID1, EID2B, EIF1, EIF1AD, EIF1B, EIF1P4,
EIF2A, EIF2AK1, EIF2AK2, EIF2AK3-DT, EIF2AK4, EIF2B1, EIF2B2, EIF2B3, EIF2B4, EIF2B5, EIF2D, EIF3D, EIF3E, EIF3F, EIF3G, EIF3H, EIF3I, EIF3J, EIF3J-DT, EIF3K, EIF3M, EIF4A1, EIF4A2, EIF4B, EIF4E,
EIF4E2, EIF4E3, EIF4EBP2, EIF4ENIF1, EIF4G2, EIF4G3, EIF5A, EIF5B, EIPR1, ELAC1, ELAC2, ELAPOR1, ELAPOR2, ELAVL1, ELF2, ELF3, ELK1P1, ELK4, ELL, ELL2, ELL3, ELMO1, ELMO3, ELMOD2, ELMOD3
